Transcription factor: ZNF420 (zinc finger protein 420)
Species: Homo sapiens
Database: ChEA3, Enrichr query co-occurrence library
Content: the 300 genes that most often appear with the factor in gene lists submitted for enrichment analysis

Co-occurring genes (297):
EGR1, ZNF260, NCOA3, ZNF567, ZNF569, PDPK1, PMAIP1, ZNF566, ZNF529, ZNF91, CHEK2, ZNF571, ZNF607, BHLHE40, ZNF585A, ZNF345, ZNF253, LRIG1, ZNF615, PIGU, ZNF570, ZFP82, FZD9, ZNF568, PKN1,
JUN, LCOR, ZNF227, ZFP30, ZNF493, ZNF461, TXNIP, ZNF84, ZNF268, ZNF605, CCN2, POLR1B, FOS, ZNF573, ZNF14, HOOK2, ZNF780A, ZNF302, RORA, ABCB1, TCF7L2, ZNF680, ZFP14, GNPDA1, HOOK1,
BCL11A, LPAR1, ZNF184, ZNF12, KLF4, ZNF585B, ZNF383, ZNF43, ANXA1, DDR2, ZNF790, GDF15, COLEC11, ZNF616, ARRDC3, MYC, GADD45B, CADPS2, ZNF829, SIRT1, PIK3R1, ZNF678, ZNF606, ZNF256, CREBRF,
ZNF614, HNRNPU, DDIT4, ZNF148, CHD6, OSER1, ATF3, ZNF136, ZNF83, HSPH1, NR3C2, IRS2, HHAT, ZNF551, ZNF141, CREB1, PRNP, CCND1, USP53, KIT, ZNF180, RGS2, PXDN, SMIM29, THBS1,
SLC7A11, ZNF292, NRIP1, PRKG1, EPHA4, FEM1C, ZNF300, DMTF1, SGK1, DUSP6, PLK2, ZNF134, EPRS1, DNAJB4, ZFP37, PCDHB16, ZNF146, CXCR4, PLCB4, AURKB, PPP1R15A, BCL2, MELTF, DHX8, MLF2,
CDKN1A, PLPPR3, INSL6, PUS7L, DUSP12, ZNF226, ID3, ZNF711, JMY, MSH2, ZNF33B, ZNF470, ZNF721, ATOSA, PIK3CA, IGF1R, ARHGAP5, MEF2C, VEGFA, ZNF559, ZNF415, ZNF850, FANCA, ZNF507, ZNF431,
VIM, CPA4, DLEC1, EGFR, SATB1, ARRDC4, POLR1G, PAWR, SP4, CYP1B1, ZNF181, ADM, OXR1, GADD45A, ZBTB38, ZNF772, NR3C1, ID2, DUSP5, ZNF322P1, ZNF33A, TRAF3, CDK6, ZNF112, TAF9B,
ZNF667, ZNF320, VSIG2, NFIB, PSIP1, ETNK1, STAG2, ZNF331, N4BP2, BAZ2B, STRBP, CDC7, EDN1, ZEB1, ZNF776, ZNF845, ZNF404, SNX16, TRIM24, DAPK1, SGK3, FN1, SLC39A10, MAFB, CCN1,
INSIG1, ASNS, CCND2, AGPAT5, CHD9, CITED2, ZNF432, ZNF416, ZNF649, ZNF441, KLF12, SERTAD4, FAT4, ZZZ3, ERRFI1, ZSCAN18, CAND1, HMGCS1, ZNF583, CTDSP2, SLC38A1, LRP8, DNAJB6, G2E3, ZFP36L2,
ZNF140, ZNF160, NREP, ZNF350, ZNF329, INPP4B, ARID2, ZNF85, GPAT3, MTF2, NPAT, NFIL3, CELSR1, ZNF528, ZNF700, EFNA2, BCL6, GPAM, ZNF254, ZNF92, ZNF430, PGAP1, PTGS2, SLC2A3, ATRX,
LYRM7, NEURL1, SMAD4, ZNF540, ZNF708, ZNF879, SERPINB8, PRSS23, SESN3, ZNF675, PTP4A3, PRKCSH, NRP1, SOCS2, HDAC9, DAAM1, FDFT1, SLC5A3, ENPP5, ZNF780B, ZNF875, LIFR, KIF21A, RFX3, ZNF267,
BBS10, PTPN4, HECA, ID1, RNF182, EIF4A2, ZNF766, ZNF138, ZNF426, DMXL1, PBX1, PHF3, ZBTB10, TIA1, MXD1, ZNF235, ADAMTS1, JUNB, PGM2L1, SACS, NIPBL, PSAT1
